Organism: Homo sapiens
Source: Probes & Drugs

Targets (6):
- HRH1 (histamine receptor H1): antagonist; biochemical pActivity 7.5
- HTR1A (5-hydroxytryptamine receptor 1A): antagonist; biochemical pActivity 6.2
- HTR1B (5-hydroxytryptamine receptor 1B): antagonist; biochemical pActivity 6.8
- HTR1D (5-hydroxytryptamine receptor 1D): antagonist; biochemical pActivity 7.9
- HTR1E (5-hydroxytryptamine receptor 1E): antagonist; biochemical pActivity 6.0
- HTR2A (5-hydroxytryptamine receptor 2A): antagonist; biochemical pActivity 9.0

Compound: PD049968
